Phenotype: decreased iron-sulfur cluster transfer
Species: Schizosaccharomyces pombe
Database: PomBase single-locus phenotype annotations
Description: A cellular process phenotype observed in the vegetative growth phase of the life cycle in which the movement of an assembled iron-sulfur cluster from a scaffold protein to an acceptor protein occurs to a lower extent than normal.
Identifier: FYPO:0001736
Synonyms: decreased iron-sulfur cluster transfer during vegetative growth; decreased iron-sulphur cluster transfer; reduced iron-sulfur cluster transfer
Parent terms: is a abnormal iron-sulfur cluster transfer

Genes whose perturbation gives this phenotype (2):
- isa1 (Fe-sulfur protein Isa1): isa1-C180A (amino_acid_mutation, Not assayed or wild type, Enzyme assay data) PMID:12741836; isa1-C116A (amino_acid_mutation, Not assayed or wild type, Enzyme assay data) PMID:12741836; isa1-C182A (amino_acid_mutation, Not assayed or wild type, Enzyme assay data) PMID:12741836
- isu1 (Fe-sulfur cluster assembly protein Isu1): isu1-D90A (amino_acid_mutation, Not assayed or wild type, Enzyme assay data) PMID:11939799; isu1-D90A (amino_acid_mutation, Not assayed or wild type, Enzyme assay data) PMID:12102630
